MCOLN2
Homo sapiens, miEAA, NPInter mature

microRNAs (7):
- hsa-miR-146a-3p
- hsa-miR-146b-5p
- hsa-miR-23a-3p
- hsa-miR-23b-3p
- hsa-miR-23c
- hsa-miR-532-3p
- hsa-miR-7153-5p
